# GO0007517 muscle organ development

Organism: Homo sapiens
Source: miEAA, miRWalk GO mature

microRNAs (93):
- hsa-miR-9-5p
- hsa-miR-331-3p
- hsa-miR-340-5p
- hsa-miR-532-5p
- hsa-let-7e-5p
- hsa-miR-499a-5p
- hsa-let-7a-5p
- hsa-miR-124-3p
- hsa-miR-455-3p
- hsa-miR-186-5p
- hsa-miR-21-5p
- hsa-miR-484
- hsa-miR-320a-3p
- hsa-miR-30a-5p
- hsa-miR-23b-3p
- hsa-miR-155-5p
- hsa-miR-877-5p
- hsa-miR-17-5p
- hsa-miR-375-3p
- hsa-miR-92a-3p
- hsa-miR-211-5p
- hsa-miR-31-5p
- hsa-miR-296-3p
- hsa-miR-505-3p
- hsa-miR-20a-5p
- hsa-miR-199a-5p
- hsa-miR-1226-3p
- hsa-miR-93-5p
- hsa-miR-373-3p
- hsa-miR-18a-5p
- hsa-miR-615-3p
- hsa-miR-132-3p
- hsa-miR-99a-5p
- hsa-miR-103a-3p
- hsa-miR-16-5p
- hsa-let-7c-5p
- hsa-miR-148b-3p
- hsa-miR-7-5p
- hsa-miR-130b-3p
- hsa-miR-19b-3p
- hsa-miR-93-3p
- hsa-miR-3176
- hsa-miR-214-3p
- hsa-miR-194-5p
- hsa-let-7f-5p
- hsa-miR-217-5p
- hsa-miR-744-5p
- hsa-miR-449a
- hsa-miR-215-5p
- hsa-miR-652-3p
- hsa-miR-30a-3p
- hsa-miR-206
- hsa-miR-223-3p
- hsa-miR-34a-5p
- hsa-miR-138-5p
- hsa-miR-940
- hsa-miR-181b-5p
- hsa-miR-181c-5p
- hsa-miR-27b-3p
- hsa-miR-29a-3p
- hsa-miR-29c-3p
- hsa-miR-26b-5p
- hsa-miR-192-5p
- hsa-miR-204-5p
- hsa-miR-122-5p
- hsa-miR-27a-3p
- hsa-miR-324-5p
- hsa-miR-1229-3p
- hsa-miR-181a-5p
- hsa-miR-25-3p
- hsa-miR-100-5p
- hsa-miR-1180-3p
- hsa-miR-98-5p
- hsa-miR-125b-5p
- hsa-miR-128-3p
- hsa-miR-1-3p
- hsa-miR-92b-3p
- hsa-miR-30d-5p
- hsa-let-7b-5p
- hsa-miR-216a-5p
- hsa-miR-590-3p
- hsa-miR-324-3p
- hsa-miR-449b-5p
- hsa-miR-149-5p
- hsa-miR-423-3p
- hsa-miR-339-5p
- hsa-miR-335-5p
- hsa-miR-15b-5p
- hsa-miR-1224-3p
- hsa-miR-125a-5p
- hsa-miR-106b-5p
- hsa-miR-196a-5p
- hsa-miR-133a-3p
